Set: H2803
Species: Homo sapiens
Database: Harmonizome dataset COSMIC Cell Line Gene CNV Profiles
Description: cell line derived from -666 (Catalogue of Somatic Mutations In Cancer)
Set type: cell line
Association: gene-cell line associations by copy number variation of gene across cell lines
Measurement: copy number variation by microarray

Low copy number (6):
- CUX1 (cut like homeobox 1)
- RBFOX1 (RNA binding fox-1 homolog 1)
- CCSER1 (coiled-coil serine rich protein 1)
- MACROD2 (mono-ADP ribosylhydrolase 2)
- MACROD2-AS1 (MACROD2 antisense RNA 1)
- BTNL3 (butyrophilin like 3)
